Organism: Homo sapiens
Source: PanglaoDB
Organ: Brain
Germ layer: Ectoderm

Canonical markers (11):
SLC47A1 IL33 VTN LUM DCN NNAT FOXC1 PTGDS IGFBP2 PDGFRA CCN3

Other markers (7):
- ALDH1A2 (aldehyde dehydrogenase 1 family member A2)
- ALX4 (ALX homeobox 4)
- BMP7 (bone morphogenetic protein 7)
- FOXC2 (forkhead box C2)
- IGF2 (insulin like growth factor 2)
- ZIC1 (Zic family zinc finger 1)
- ZIC3 (Zic family zinc finger 3)

Cell type: Meningeal cells
